Relations of Homo sapiens GSTA1 in curated interaction databases, through Pathway Commons

GSTA1 interacts with ACOX1 (BioGRID) [PMID 26186194, 33961781]; APP (BioGRID) [PMID 21832049]; BAG3 (BioGRID) [PMID 23824909]; CARM1 (BioGRID) [PMID 33961781]; CUL4A (BioGRID) [PMID 32235678]; GAR1 (IntAct/BioGRID) [PMID 28514442, 33961781]; GGTLC1 (IntAct/BioGRID) [PMID 28514442, 33961781]; GSTA2 (BioGRID/HPRD) [PMID 1530570, 33961781]; GSTA3 (IntAct/BioGRID) [PMID 26186194, 28514442, 33961781]; GSTA4 (IntAct/BioGRID) [PMID 26186194, 28514442, 33961781]; GSTA5 (BioGRID) [PMID 33961781]; LSM3 (IntAct/BioGRID) [PMID 21988832]; PPP2CB (IntAct/BioGRID) [PMID 21988832]; RPAIN (IntAct/BioGRID) [PMID 21988832]; SPDL1 (IntAct/BioGRID) [PMID 26186194, 28514442, 33961781]; SSX2 (BioGRID) [PMID 33961781]; SSX2B (BioGRID) [PMID 33961781]; ST3GAL1 (IntAct/BioGRID) [PMID 21988832]; TMEM68 (BioGRID) [PMID 33961781]; USP51 (BioGRID) [PMID 33961781]; YWHAE (IntAct/BioGRID) [PMID 21988832]; ZBTB21 (IntAct/BioGRID) [PMID 26186194, 28514442].